Split hand-split foot-deafness syndrome
Homo sapiens, Orphanet rare diseases and associated genes

Split hand - split foot - deafness is an extremely rare genetic syndrome reported in a few families to date and characterized clinically by split hand/split foot malformation (SHFM) and mild to moderate sensorineural hearing loss, sometimes associated with cleft palate and intellectual deficit.

Identifier: ORPHA:71271
Parent terms: is a Syndrome with limb reduction defects; is a Syndrome with limb duplication, polydactyly, syndactyly, and/or hyperphalangy; is a Multiple congenital anomalies/dysmorphic syndrome without intellectual disability; is a Rare syndromic genetic deafness; is a Genetic syndrome with limb reduction defects; is a Genetic multiple congenital anomalies/dysmorphic syndrome without intellectual disability

Associated genes (1):
- DLX5 (distal-less homeobox 5): disease-causing germline mutation(s), PMID:22121204
